Organism: Homo sapiens
Source: Rat Genome Database disease ontology annotations
Evidence codes: IAGP association of genotype and phenotype

Genes annotated directly (2):
- CLPTM1L (CLPTM1 like): sexual dimorphism, IAGP PMID:31429604
- CTTN (cortactin): severity, IAGP PMID:18991334

Further genes annotated to more specific terms (2):
FGFR3, HNF1A

Disease: pharynx squamous cell carcinoma
A pharynx cancer that has material basis in squamous cells.
Identifier: DOID:0050921
Synonyms: pharyngeal squamous cell carcinoma
Parent terms: is a pharynx cancer; is a squamous cell carcinoma
Child terms with annotated genes: tonsil squamous cell carcinoma (2)
